Organism: Homo sapiens
Source: Harmonizome dataset Pathway Commons Protein-Protein Interactions
Set type: interacting protein
Association: protein-protein associations from low-throughput or high-throughput protein-protein interaction data
Measurement: association by data aggregation

Genes (83):
- PDGFRB (platelet derived growth factor receptor beta)
- GALNT16 (polypeptide N-acetylgalactosaminyltransferase 16)
- ST6GALNAC3 (ST6 N-acetylgalactosaminide alpha-2,6-sialyltransferase 3)
- CDKN1A (cyclin dependent kinase inhibitor 1A)
- TBP (TATA-box binding protein)
- ST3GAL1 (ST3 beta-galactoside alpha-2,3-sialyltransferase 1)
- LYN (LYN proto-oncogene, Src family tyrosine kinase)
- GALNT5 (polypeptide N-acetylgalactosaminyltransferase 5)
- ERBB2 (erb-b2 receptor tyrosine kinase 2)
- HIF1A (hypoxia inducible factor 1 subunit alpha)
- UBC (ubiquitin C)
- PPARG (peroxisome proliferator activated receptor gamma)
- B4GALT6 (beta-1,4-galactosyltransferase 6)
- GALNT6 (polypeptide N-acetylgalactosaminyltransferase 6)
- C1GALT1C1 (C1GALT1 specific chaperone 1)
- GALNT1 (polypeptide N-acetylgalactosaminyltransferase 1)
- B3GNT8 (UDP-GlcNAc:betaGal beta-1,3-N-acetylglucosaminyltransferase 8)
- GALNTL6 (polypeptide N-acetylgalactosaminyltransferase like 6)
- B3GNT7 (UDP-GlcNAc:betaGal beta-1,3-N-acetylglucosaminyltransferase 7)
- B3GNT5 (UDP-GlcNAc:betaGal beta-1,3-N-acetylglucosaminyltransferase 5)
- QTGAL (queuosine-tRNA galactosyltransferase)
- NUP62 (nucleoporin 62)
- JUP (junction plakoglobin)
- GALNTL5 (polypeptide N-acetylgalactosaminyltransferase like 5)
- GCNT4 (glucosaminyl (N-acetyl) transferase 4)
- ERBB4 (erb-b2 receptor tyrosine kinase 4)
- MET (MET proto-oncogene, receptor tyrosine kinase)
- EP300 (EP300 lysine acetyltransferase)
- ST6GAL1 (ST6 beta-galactoside alpha-2,6-sialyltransferase 1)
- GCNT3 (glucosaminyl (N-acetyl) transferase 3, mucin type)
- JUN (Jun proto-oncogene, AP-1 transcription factor subunit)
- BAX (BCL2 associated X, apoptosis regulator)
- B4GALT5 (beta-1,4-galactosyltransferase 5)
- GALNT4 (polypeptide N-acetylgalactosaminyltransferase 4)
- B3GNT9 (UDP-GlcNAc:betaGal beta-1,3-N-acetylglucosaminyltransferase 9)
- SIGLEC1 (sialic acid binding Ig like lectin 1)
- IKBKG (inhibitor of nuclear factor kappa B kinase regulatory subunit gamma)
- GALNT12 (polypeptide N-acetylgalactosaminyltransferase 12)
- GALNT10 (polypeptide N-acetylgalactosaminyltransferase 10)
- OSGEP (O-sialoglycoprotein endopeptidase)
- GALNT13 (polypeptide N-acetylgalactosaminyltransferase 13)
- GALNT3 (polypeptide N-acetylgalactosaminyltransferase 3)
- GALNT14 (polypeptide N-acetylgalactosaminyltransferase 14)
- ERBB3 (erb-b2 receptor tyrosine kinase 3)
- GALNT17 (polypeptide N-acetylgalactosaminyltransferase 17)
- ESR1 (estrogen receptor 1)
- GALNT18 (polypeptide N-acetylgalactosaminyltransferase 18)
- GALNT9 (polypeptide N-acetylgalactosaminyltransferase 9)
- ST3GAL4 (ST3 beta-galactoside alpha-2,3-sialyltransferase 4)
- B3GNT4 (UDP-GlcNAc:betaGal beta-1,3-N-acetylglucosaminyltransferase 4)
- GALNT8 (polypeptide N-acetylgalactosaminyltransferase 8)
- B3GNT3 (UDP-GlcNAc:betaGal beta-1,3-N-acetylglucosaminyltransferase 3)
- LCK (LCK proto-oncogene, Src family tyrosine kinase)
- B3GNT6 (UDP-GlcNAc:betaGal beta-1,3-N-acetylglucosaminyltransferase 6)
- ST6GALNAC2 (ST6 N-acetylgalactosaminide alpha-2,6-sialyltransferase 2)
- EGFR (epidermal growth factor receptor)
- GCNT7 (glucosaminyl (N-acetyl) transferase family member 7)
- SOS1 (SOS Ras/Rac guanine nucleotide exchange factor 1)
- ZAP70 (zeta chain of T cell receptor associated protein kinase 70)
- ST3GAL2 (ST3 beta-galactoside alpha-2,3-sialyltransferase 2)
- IPO5 (importin 5)
- IKBKB (inhibitor of nuclear factor kappa B kinase subunit beta)
- GCNT2P1 (GCNT2 pseudogene 1)
- TNFRSF1A (TNF receptor superfamily member 1A)
- B3GNT2 (UDP-GlcNAc:betaGal beta-1,3-N-acetylglucosaminyltransferase 2)
- GALNT11 (polypeptide N-acetylgalactosaminyltransferase 11)
- ABL1 (ABL proto-oncogene 1, non-receptor tyrosine kinase)
- ST6GALNAC4 (ST6 N-acetylgalactosaminide alpha-2,6-sialyltransferase 4)
- GALNT2 (polypeptide N-acetylgalactosaminyltransferase 2)
- ST3GAL3 (ST3 beta-galactoside alpha-2,3-sialyltransferase 3)
- PRKCD (protein kinase C delta)
- U2AF2 (U2 small nuclear RNA auxiliary factor 2)
- CTNND1 (catenin delta 1)
- GSK3B (glycogen synthase kinase 3 beta)
- TP53 (tumor protein p53)
- C1GALT1 (core 1 synthase, glycoprotein-N-acetylgalactosamine 3-beta-galactosyltransferase 1)
- SRC (SRC proto-oncogene, non-receptor tyrosine kinase)
- GALNT7 (polypeptide N-acetylgalactosaminyltransferase 7)
- GRB2 (growth factor receptor bound protein 2)
- GCNT1 (glucosaminyl (N-acetyl) transferase 1)
- GALNT15 (polypeptide N-acetylgalactosaminyltransferase 15)
- CTNNB1 (catenin beta 1)
- APC (APC regulator of Wnt signaling pathway)

Set: MUC1
mucin 1, cell surface associated. This gene encodes a membrane-bound protein that is a member of the mucin family. Mucins are O-glycosylated proteins that play an essential role in forming protective mucous barriers on epithelial surfaces. These proteins also play a role in intracellular signaling. This protein is expressed on the apical surface of epithelial cells that line the mucosal surfaces of many different tissues including lung, breast stomach and pancreas. This protein is proteolytically cleaved into alpha and beta subunits that form a heterodimeric complex. The N-terminal alpha subunit functions in cell-adhesion and the C-terminal beta subunit is involved in cell signaling. Overexpression, aberrant intracellular localization, and changes in glycosylation of this protein have been associated with carcinomas. This gene is known to contain a highly polymorphic variable number tandem repeats (VNTR) domain. Alternate splicing results in multiple transcript variants.[provided by RefSeq, Feb 2011] (NCBI Entrez Gene Database, 4582)
Link: http://www.ncbi.nlm.nih.gov/gene/4582
